cardiac muscle cell proliferation
Rattus norvegicus, Gene Ontology annotations

The expansion of a cardiac muscle cell population by cell division.

Identifier: GO:0060038
Synonyms: cardiac myocyte proliferation; heart muscle cell proliferation
Parent terms: is a striated muscle cell proliferation; part of cardiac muscle tissue growth
Aspect: biological process
Evidence codes: IEA electronic annotation; IEP expression pattern; ISO sequence orthology; ISS sequence or structural similarity

Genes annotated directly (10):
- Tgfbr3 (transforming growth factor beta receptor 3): involved in, ISO
- Fes (FES proto-oncogene, tyrosine kinase): involved in, IEP PMID:2447874
- Kras (KRAS proto-oncogene, GTPase): involved in, IEP PMID:2447874
- Dipk2a (divergent protein kinase domain 2A): involved in, ISO
- Abl1 (ABL proto-oncogene 1, non-receptor tyrosine kinase): involved in, IEP PMID:2447874
- Tgfb2 (transforming growth factor, beta 2): involved in, ISS; ISO
- Ski (Ski proto-oncogene): involved in, IEP PMID:2447874
- Bmp10 (bone morphogenetic protein 10): involved in, IEA; ISO
- Csf1r (colony stimulating factor 1 receptor): involved in, IEP PMID:2447874
- Notch1 (notch receptor 1): involved in, IEA; ISO

Genes annotated directly: acts upstream of or within, ISO (9):
Nkx2-5, Tenm4, Prkar1a, Arid2, Foxc2, Rxrb, Rxra, Foxc1, Smad1
